microRNA set: NEMF
Species: Homo sapiens
Database: miEAA, NPInter mature

microRNAs (12):
- hsa-miR-103a-2-5p
- hsa-miR-15b-5p
- hsa-miR-16-1-3p
- hsa-miR-195-3p
- hsa-miR-31-5p
- hsa-miR-33a-3p
- hsa-miR-379-3p
- hsa-miR-424-5p
- hsa-miR-497-3p
- hsa-miR-503-3p
- hsa-miR-670-5p
- hsa-miR-758-3p
